# phosphoribosylanthranilate isomerase activity

Organism: Candidozyma auris
Source: Gene Ontology annotations
Aspect: molecular function
Evidence codes: IEA electronic annotation

Catalysis of the reaction: N-(5-phospho-beta-D-ribosyl)anthranilate = 1-(2-carboxyphenylamino)-1-deoxy-D-ribulose 5-phosphate.

Genes annotated directly (2):
- B9J08_004045: enables, IEA
- CJI97_001334: enables, IEA

Identifier: GO:0004640
Parent terms: is a intramolecular oxidoreductase activity, interconverting aldoses and ketoses
